Gene set: Negative Regulation of Cellular Response to Insulin Stimulus (GO:1900077)
Species: Homo sapiens
Database: Enrichr library GO Biological Process 2026
Set type: genes annotated to a Gene Ontology biological process
Resource: http://www.geneontology.org/

Genes (35):
APPL2, TRIB3, PRKCQ, PTPN1, PRKCD, IRS1, PIP4K2C, IL1B, GRB7, BLVRB, ENPP1, CUL7, NCK1, PIP4K2A, PRKCB, FBXW8, MTOR, PRKCZ, RBX1, AHSG, INPP5K, PTPN2, PTPRE, SLC27A4, GSK3A,
KANK1, RPS6KB1, TNS2, MAPKAP1, GRB14, UCN2, GRB10, SOCS1, PIP4K2B, PID1
